Transcription factor: ERF11 (AT1G28370) (part 2 of 2)
Species: Arabidopsis thaliana
Database: AGRIS AtRegNet

DAP-seq targets, PMID 27203113, continued:
AT1G53080, AT2G12870, mMDH1, AT1G02710, AT5G47455, RAV2, SD3, AT4G12450, AT3G22560, AT1G64560, AT3G51290, AT1G14580, AT1G58150, mtLPD2, AT4G00390, AT2G47310, AT4G13270, AT1G75610, CRY3, AT2G40760, LYK5, PUP4, PSD3, AT3G57990, AT3G25160,
AT1G68200, AT5G45920, BRI1, AT4G08720, PCNA1, AT1G37933, SMP2, PSAT1, SOS5, AT4G16530, AT5G57950, EIF2, LOX3, AT2G31240, AT5G28894, AT3G03456, AT5G24230, GolS10, GT18, AT2G44660, AT5G51500, AT4G17800, RUG3, ABCG18, GH9B14,
AT3G30520, AT4G15520, FANCM, AT4G19130, AT2G37020, AT1G66500, AT4G03100, AT3G01490, DOG1, AT1G14470, AT2G23820, AT5G58210, PD1, AT2G43310, AT4G30780, DIR6, HB22, AT4G22810, AlaAT1, OPR3, SERAT2;1, SERAT1;1, AT3G55780, AT3G10030, AT5G58490,
AT5G62560, AT3G10040, AT1G48770, APY2, AT1G72790, PFD3, AT4G28990, AT4G15755, XTH29, APRR2, AT3G27270, MAPKKK16, AT3G12870, AT2G17880, JMJD5, AT3G51010, COBL5, AT5G66740, EIR1, SCO2, TRM22, AT2G33680, PAD2, AT1G72270, AFH14,
AT1G55930, AT3G16510, AT2G03250, FRL2, AT5G12190, AT1G67792, AT5G18540, PDLP8, AT5G04610, AT5G13260, AT4G37660, AT2G03240, AT3G16175, PYL3, ATS3, OASB, HEC3, AT4G00590, TRM25, BMY2, MUR3, AT1G26660, AT5G49138, AT4G08710, LNG2,
MKK9, AT3G24600, AT1G18940, AT3G19800, RAS1, AT1G02460, APS4, GRF2, PAPS3, ZFP6, AT4G01410, LPA1, AT2G37830, AT5G59070, AT4G29240, NEK3, AT1G17430, AT3G45770, AT1G15830, AT2G46940, AT3G49950, AT3G10680, AT2G45060, PERK7, RAP2.10,
SBTI1.1, AT4G22990, AGP23, PRORP2, AT2G26270, ABCI7, AT3G58140, PAL2, CYP96A14P, LCR17, AT1G48610, RAP2.4, AT5G19100, AT5G44060, AT5G20200, CRK29, HDA15, AT3G22410, AT2G47710, AT2G01680, CHC1, WRKY42, GH9B8, AT3G59640, AT3G14390,
AT2G05580, AT1G62981, ALKBH2, CINV1, AT1G16870, PDE331, AT2G33830, NF-YB12, AT2G38070, AT1G77460, AT2G14710, AT1G68500, SCL8, AT1G69590, RER1B, AT4G01670, PMSR2, AT5G65570, AT3G48650, HCF243, AT4G28890, AT-HSFA5, RNL, AT2G33855, AT4G19270,
AT5G49350, AT1G73050, ARF6, AT4G05150, AT5G55610, WIN1, WOX8, HSC70-1, SRP3, AT4G19240, PC1, AT5G14105, AT1G15800, AT5G67220, PUB39, AT4G27870, UGT85A5, GGPS4, AT5G14730, ZAT7, AT3G55350, AT5G57535, AT5G40040, HD1, AT2G31590,
MAPKKK19, AT2G42150, AT5G66070, AT3G20990, AT4G07950, FOLK, AT2G17110, AT4G02100, PTEN1, EMB3131, AT1G80540, AT5G01790, AT3G14480, AT1G53633, AT1G08735, ATCHX8, SADHU1-1, AT2G28790, MC1, IPT7, RPA2, AT4G38660, ERF-1, AT1G12050, GSTU14,
AT2G46930, GEM, AT5G19750, AT1G06000, NRT2.7, AT5G44760, AT2G35945, KAN3, AT3G10720, AT1G26450, AT2G01220, AT2G46250, SUN1, AT4G13710, AT3G45256, PHT3;1, AT3G22800, SIP1A, AT5G17262, RP2, AT1G03320, AT2G16190, AT4G39360, AT1G61255, EXPA11,
KEA2, MYB108, MC2, LARP6c, AT5G19900, AT1G59710, AT2G44255, ESC, FBA7, AT3G04140, AT3G51510, AT5G18340, COX17, WRKY2, AT3G56891, AT5G14230, AT4G16510, CYP94B1, AT4G16140, AT1G76360, AT1G06760, AOC2, NAC050, AT1G76270, ORP3B,
MVD1, AT3G27330, PME38, ABCG40, NOA1, AT4G29640, AT4G35850, AT4G35940, MYC2, UBC37, AT5G20370, RPL15, HUA1, NF-YB1, EIN3, AT5G21100, AT4G22400, KNAT7, AT5G14690, AT3G54290, VAB2, AT4G39230, AT4G14104, AGP16, CRF8,
AT3G27130, AT5G26330, AT1G16850, E1 ALPHA, AT5G63380, PI-4KBETA2, AT3G55600, AT2G42770, ROPGEF12, ATNTT2, AT4G11450, PTB1, AT3G42837, PYL11, DET2, DOT1, AT1G30800, AT1G03687, BRCA2(IV), AT5G65950, NGA3, AT3G59470, AT3G52260, BT1, CKX7,
STL2P, AT3G20160, AT1G07473, AT5G16250, ADT5, AT4G12060, AT3G53075, BIO1, AT5G62760, AT4G40070, AT4G32030, TOPII, LAS, AT2G11890, AT2G24255, CKB1, UMAMIT45, AILP1, AT1G15530, AT2G44430, ckl12, AT4G22592, AT4G37690, AGL62, PUB19,
AT1G71850, AT3G02650, KDTA, AT5G44260, AT5G46595, AT1G14910, AT5G22310, AT4G36032, MAPKKK18, AT1G71280, GATA16, AT1G61850, AT1G78640, AT2G41040, PFS2, AT3G27700, IAGLU, FLA2, CHB3, SIRANBP, AT2G46490, AT5G48710, CCS, AT1G07135, AT1G51540,
AT5G55060, AT1G67700, EDE1, AT5G52070, AT1G14686, PIP2E, AT2G33160, AT1G05135, PPCK1, AT3G25600, LDL1, AT4G40080, J20, IMD1, OLEO3, AT1G65950, ARF10, MAPR4, AT1G07728, AT3G13225, AT4G17840, RAPTOR2, CPD, SQE2, AT5G51610,
UXS1, AT5G38212, AT3G17150, AT1G14490, PAM68, Mik, CYP38, AT4G03965, AT2G05000, AT3G08640, AT3G31068, AT5G59100, AT1G32690, AT1G75200, AT4G27585, FLS1, IRE1A, AT3G60480, GEA6, AT2G41990, EXPA16, AT2G42730, AT1G05450, PERK12, AT5G49180,
AT1G69470, ACI1, AT2G02570, CYCD5;1, AT5G53440, AP4.3A, TCP15, EMB1923, GA3OX2, AT1G72125, AT5G37670, AT3G51890, AT1G60380, AT5G13090, AT2G18245, PSBR, AT1G54095, AT5G35660, AT5G41940, AT5G62770, AT3G48950, AT1G07830, NHL25, GPAT7, AT2G21130,
CYP71B36, AT1G34150, AT1G62050, AT1G80140, iqd21, AT3G10116, COPT5, WRKY6, AT5G61610, SAUR21, ERS1, RECQL2, NAC052, ZFP2, GLYI4, AT4G01460, BLOS1, AT1G10880, AT2G30300, IQD5, AT5G25340, ROPGAP3, ESE1, AT5G22730, AT5G14970,
NIC2, ZEU1, AT1G60020, AT4G14980, AT5G59770, AT5G35170, PERK1, CLE40, AT5G62370, BOA, AT5G54585, AT5G65180, SKdZeta, AT1G10020, VAT1, FBL17, AOR, AKINBETA1, AT4G38140, PP2-B1, PRR1, AT1G20740, TRM4, UBC32, MEE23,
MBD7, AT4G14100, LSU2, AT2G14910, AT1G01930, AT2G19780, SMT3, AT4G08692, PAD1, PFK2, AT3G50800, AT3G01560, AT1G78810, ABCC14, AT4G25830, AT2G30960, AT3G53560, MEI1, AT5G21280, AT5G65300, AT5G49370, AT5G09850, AT4G06599, CIPK25, AT5G35930,
AT2G40420, LGT9, AT2G15610, AT1G75600, AT1G50450, XTH13, AT1G12120, AT2G26520, SDH4, AT1G66610, ZWI, AT2G28770, AT5G41620, UCP5, AT5G60710, AT4G20980, TLP8, AT4G39795, DREB26, JP630, AT4G24090, TRM21, SKOR, AT1G20370, AT5G48360,
AT5G24165, AT2G42720, FZR3, BEH1, TTA1, SYNC3, UBP18, ABCG42, SPPL5, AT1G18540, AT5G02330, TH1, EDA9, AT3G01472, AT5G01880, FAD3, GATA9, AT3G10080, CEL3, EXPA14, AT1G73850, AT1G71700, AT5G40720, DIM1A, AFR,
AT3G46110, AT1G05270, ATXR2, AT1G13670, AT1G30130, IMD2, EMB3003, AT3G21660, AT4G20080, sks16, AT5G05230, GTA2, ChiC, CRF12, AT5G66558, AT1G56520, AT3G26510, PIRL9, AT2G02970, AT1G51370, AT1G31835, GCR1, AT5G22120, AT5G11710, AT5G14110,
AT1G74060, BSU1, AT4G01810, AT4G14190, AT4G18570, AT1G72170, AT1G21730, AT4G39955, AT3G60110, UMAMIT43-psi, CRK3, ABCB29, AT1G28530, AT3G08030, AT5G58610, MENG, CSLD2, ATSAC1, SUVR2, AT4G22250, AT5G17570, AT3G52605, AT1G18900, HVA22E, AT2G33090,
AT5G26622, AT3G50790, NRPA1, PDC3, AT4G19900, NPC1, PRA7, KINESIN-13A, AT5G11000, CPK23, AT5G52430, AT5G56880, AT3G22072, AT4G10650, TSK, AT1G72500, AT1G80450, CLH1, AT1G76800, AT3G27180, AT3G52760, AT3G22810, AT2G43090, AT3G57540, AT1G48080,
AT3G15200, AT1G14330, SAP, AT2G27580, ATL6, AT3G44610, AT1G63480, AT4G33467, AT1G47310, AT2G45610, ATPC2, STY8, PLA-I{beta]2, LINC4, NHL3, AT3G55390, AT1G19190, TIF3H1, PLP9, C/VIF2, AT1G70880, CSLC12, AT1G06240, HVA22K, AT1G80180,
AT5G03020, AT1G32172, AT5G56520, GSK1, ABCB11, AT2G35540, AT3G07510, SHN1, AT3G26590, AT4G18300, AT1G20490, AT1G23000, GolS1, PER64, EMB2730, AT5G23700, CASP1, AT1G44085, AT1G21350, AT1G21440, DEAR2, FH4, AOC3, AT3G18050, GA3OX4,
AT4G27880, AT1G22410, AT1G76380, AT1G49750, MAKR2, DEAR3, TOC159, AT2G37600, RHF2A, AT4G06571, AT1G60290, DJ1F, GATA3, GRP20, AT5G54400, AT5G44080, AT4G17940, AT5G35160, AT4G33180, LARP1a, AT2G09800, GDU4, CUC2, BAT1, AT5G67000,
SLOMO, AT1G44224, AT3G63095, AT5G62730, BBX19, SAP5, AT2G37362, Phox4, DYT1, UMAMIT21, AT1G05240, AT1G04590, AT3G62160, SNF7.1, HINT 2, EMB2369, KEG, TAG1, AT3G50650, AT1G67050, AT5G24430, ATL63, AT1G52087, AT5G65660, AT3G24250,
ATL8, Mfl1, SULTR2;1, AT1G80950, AT5G01470, CYP94B3, AT5G28040, ACDO1, AT1G28630, PIN3, IRX12, AT5G20000, WUS, TCP11, AT1G19230, AT1G36980, AT2G47480, AT4G30250, XND1, AT5G04500, IQD19, OHP2, CIB22, AT1G21920, AT1G54660,
CIPK16, BZIP60, MYB5, CYP79F2, AT2G23060, AT2G24945, RHB1A, HA2, AT5G57010, AT5G04480, AUX1, SMT1, AT1G12020, CWINV5, AT1G72810, IPMI1, AT3G51660, ABCG19, AT2G33710, AT5G27510, PUB23, AT1G01730, SP1L4, CHI, AT1G31660,
AT5G43870, AT4G39952, AT5G28675, AT2G05812, AT2G17670, SDH2-2, MAML-4, AT5G20110, AT4G19010, AT5G01712, DEG10, ERF1, AT2G15690, NOF1, AT1G49170, AT1G73110, XLG2, AT3G05545, AT3G61185, AT1G22110, AT2G25460, PAB8, Cand7, AT1G79160, AT2G41380,
PME3, PFA-DSP4, AT3G45900, AT1G17520, AT2G47550, ZF2, GATL3, AUF1, PGL34, AT3G06410, AT4G24175, AT3G60260, ARP6, HDA7, AGP12, AT5G19370, PFN2, AT2G13430, AT1G21010, SEP2, AT5G24500, AT3G16280, IMD3, AT3G46570, RA-5,
APK2A, 4CL5, AT4G15030, NIP6;1, AT4G30097, GCN2, AT1G16445, AT5G65620, AT2G46050, AT4G29390, AT3G21100, GPRI1, AT1G44960, AT5G63690, AT2G41640, AT1G35660, AT3G12130, TIF3B1, AT5G50350, LSM3A, AT5G41580, AT1G29040, ZIP5, AT3G62120, AMP1,
AT4G16240, AT5G01175, AT4G13620, ABCC4, RBL, AT4G17540, AT1G56060, AT3G04160, AGP21, AT4G18660, MAP2B, AT5G10750, AT4G34540, AT1G71020, emb2737, AT1G14600, AT3G12502, LEW3, KNAT1, AT2G41130, AT1G04800, AT2G20560, AT2G41770, PHB4, EXPA4,
AT2G44090, AT2G29810, ABCG12, EGY3, AT3G53430, AT5G44520, AT4G25890, CBF4, DRT102, AT3G55430, PHT1;5, LIG1, AT2G28810, AT3G61020, AT5G41980, AT3G50880, AT3G53730, AT1G64618, BSK2, AT1G02650, AT4G02660, AT2G05790, AT2G46300, AT1G28695, AT1G33440,
AT4G22770, GATA6, ATL5, ARO2, NHL8, AT5G54300, RBR1, AT3G04930, AT5G06180, AT1G15165, F8H, DPBF2, FAP1, AMT1;4, HSI2, AT5G60820, AT4G12980, ECI1, AT2G35637, TFL2, SWEET7, AT5G66840, AT2G35390, AT4G16750, AT3G19560,
AT2G40990, QWRF6, GDPD4, DGK7, ANL2, MLO9, ERF10, AT2G35640, AT5G16460, AT5G52055, AT5G35605, RLP52, NOXY38, KNAT3, AT1G62045, AT4G33940, ATAF1, AT5G65990, AT4G08695, AT3G49820, AT5G11720, AT4G24050, AT5G24570, AT5G28897, LAC5,
AT1G01453, AT4G27852, At17.1, AT3G44830, AT2G41810, AT2G35580, CRR6, MYC4, TCP24, AT4G00130, AT3G29120, AT3G23940, AT2G31018, AT1G22180, DFL1, AT3G11100, AT3G21020, RLP45, AT5G14090, AT5G55210, AT4G23540, AT3G05250, CLC-E, AT1G21475, AT2G45750,
EBP, AT3G63540, CB5-C, AT4G28790, HKL3, FLA11, YLS5, AT5G48560, CYP78A5, AT1G65240, VFB3, PAB6, RBP47C', FP3, GDU3, CID11, AT3G54925, AT1G30740, AT1G31450, AT1G21327, AT5G67170, AT4G17790, AT4G01985, AT2G36680, AT1G48570,
AUF2, AT3G45880, AT4G37900, NIP7;1, CRR4, AT4G31430, AT4G14310, TDT, AT4G14820, PDV1, AT3G50140, AT3G53930, AT2G33845, ANNAT1, MAP1D, NS1, ARL1, AT5G22580, AT1G59850, PIRL2, DBP1, IND, AT1G27590, AT1G02405, AT5G51670,
AT3G48205, UGT72E2, GUN4, ARGOS, AT3G12440, ELC-Like, AT1G73550, WAKL2, pEARLI4, ATLP-1, AT4G16190, ATX2, ABCC6, AT3G56360, CalS7, PRL1, AT5G03110, CYP76C1, AT4G13040, AT5G42510, NUDX23, SADHU10-1, AT1G62020, AT3G22968, MYB90,
AT5G41460, LECRKA4.1, PDX2, MIZ1, AT1G76720, AT5G42785, CHR40, mtLPD1, RLK902, AT1G12320, AT1G64590, AT1G80030, AT2G24330, AT3G59300, AT1G20290, AT3G32035, ATPMEPCRD, MYB0, AT5G10990, AT1G01180, XK-2, AT4G29020, AT1G67750, AGP27, AT5G65860,
AT1G04280, UGT84B2, BSK11, PTP1, PDE320, AT5G62210, AT1G68710, AKN2, AT3G50230, AT2G19660, SDH2-1, SGR5, AT5G19030, IAR4, AT2G40450, AT3G21970, AT1G11770, AT2G23120, AT5G09760, AT4G33380, ADT4, AT2G23540, AT3G29033, AT1G67860, AT3G09670,
MIR172b, emb1796, WAG1, AT5G13200, AT2G11220, AT5G66815, CNGC4, AT5G65360, MYB109, CIPK18, AT4G29610, ERD5, AT5G14860, EXO70C2, AT1G01440, AT3G60410, AT3G04640, AT4G23530, AT4G24320, GAE2, AT1G69587, AT5G11550, WRKY69, OTC, MAP70-5,
AT3G09915, AT1G45110, PP2C5, AT1G51745, SWI3B, AT2G32150, AT4G22470, AT3G60980, AT1G01570, AT4G25835, CDC48C, AT1G71170, AT3G45530, MS5, EMB1303, EMB1144, AT1G20110, GUS3, CKX2, CESA4, AT5G24490, AT5G18210, AT1G45150, AT3G09540, AT5G08720,
AT3G54270, SRS6, AT2G17705, HDG1, TIM23-1, PGSIP7, AT1G11670, AT5G19570, UMAMIT31, AT1G04810, AT4G20840, AHL20, CIPK15, PLL3, AT2G15980, GPP1, AT5G38197, AT5G07490, AT4G25600, AT4G19150, AT4G06650, IRX15-L, AVP1, Tic20-I, AT3G16330,
AT2G45520, AT5G47930, RAD23B, SELT, PYL13, KCS5, SRS, AT3G58610, TRP1, AT3G28200, AT5G34854, AT3G12260, AT5G13920, AT2G24545, AT3G06160, AT4G01870, AT4G35730, AT5G55135, APG1, AT5G17070, FCA, APL, AT2G48080, UBQ10, AT3G15670,
HEC2, tny, PGDH, AT3G26720, FLA18, AT4G12710, AT3G54366, KCO5, CDPK2, AT4G20700, AT1G78620, AT2G45460, AT3G48510, SPDS2, AT3G61540, AT1G20310, AT3G05625, AT2G46320, AT3G52440, AT1G50040, AT3G13820, AT1G29195, AT5G50000, CBSX5, CLS,
SPL12, AT5G27990, AT1G15002, AS2, AT3G32043, AT5G11350, IDD11, AT1G47765, AT5G38710, PHB3, AT1G23790, AT3G27250, AT4G29630, AT4G35380, AT1G20940, SULTR3;2, SNX2b, ABCG4, AT2G35570, AT3G01360, EDL3, BEN1, AT5G17670, ASA2, AT1G31960,
ABCD2, ERF9, AT2G24395, AT3G05390, BAG1, AT5G17350, ENODL17, AT2G45540, STP1, CYP86A2, PUP10, EIP9, AT3G05937, AT2G25760, WRKY24, UCN, NF-YC6, AT2G30600, AT5G46390, AGP4, AT2G13422, AT4G16790, AT3G09060, AT1G43245, MYB64,
LUL3, AT1G24095, ZFP8, AT2G47895, AT5G49140, ROS3, AT3G50940, PCS1, AT3G02280, UMAMIT11, AT3G15640, AT2G22660, EXO70D1, GTR2, CAP1, MKS1, SKS1, AT2G31945, AT1G70990, ALN, CYP81D3, KAK, AT5G58930, ATCTH, NTRA,
AT1G13609, AT2G14605, AT5G49555, AT3G54630, AT1G75960, PLIM2c, AT3G23740, TTG1, AT4G11230, PYL1, LCR66, AT2G19750, AT1G71730, AT1G27690, AT1G53610, AT5G25940, AT5G19095, AT3G09570, PPDK, MLO12, UGT85A7, AT4G34500, PYL4, BRXL4, AT2G26135,
AT5G40140, AT3G25840, PAB2, AT3G61920, KUP11, PIF4, FLA13, CYP86B1, ACS6, FLA15, AT2G17540, NAC095, AT1G62510, NAC032, AFP1, GLC, HEC1, AT4G25170, AT2G31920, PCR1, HIT1, BBX16, UGT78D3, AT4G39670, AT3G18060,
AT3G57070, AT4G16410, AT3G07440, AT1G76630, AT4G39590, IQD26, RIP1, LARP1c, 4CL2, AT1G07901, AT4G27900, AT2G41391, AT3G23600, RPL, AT1G74150, AT1G66480, AT4G29650, AT2G12930, AT1G34315, AT3G56810, AT3G20015, BSL2, AT4G31980, CCR4, AT5G55580,
APD1, AT3G53140, TET12, AT3G61820, AT5G05520, PFK5, MAP18, AT4G34480, AT5G60060, AT3G60328, AT1G31780, SIEL, LTPG2, AT1G28390, CEJ1, AT2G34970, PFC1, AT4G13370, AT5G52420, IQD22, AT1G33100, GDPD5, AT5G34829, AT2G20780, AT3G02030,
AT1G02150, AT5G60680, AT4G32785, FMO GS-OX3, AT4G32800, AT1G37867, AT1G45211, HB18, AT2G36130, AT3G07700, AT5G57710, ABO5, AT4G26860, AT3G06390, AT1G56500, AT3G11130, AT3G21781, AT1G78995, KU80, AT2G27180, AT3G17152, MYBR1, AT1G24530, AGC2-1, SAMBA,
ERF7, AT1G50270, LHCB4.2, ESR1, BBX15, LHT7, AT1G49260, CNX1, AT4G28180, EDA8, DAD1, AT2G28920, PDCB5, PPCK2, AT1G01980, GSTU13, AT4G11790, EDF3, CRF5, AT5G59940, CNX5, AT4G29250, AT4G13100, ABCB21, AT1G57770,
AT3G10986, PTAC17, AT2G38260, AT-HSFB2B, SRS7, AT5G19110, VPS41, WAVH1, AT3G50370, AT1G79870, AT5G17980, AT1G47271, AT1G49520, AT1G49840, AT5G12940, AT2G18210, AT5G02160, AT4G13600, WRKY38, AT5G14830, PUB29, AT2G34540, TLP7, EMB2820, THA2,
MIR157c, AT1G65070, TRX-M4, AT1G51310, HUB1, ddf2, AT1G19210, NIA1, HB5, IDD1, LFY, KCS7, AT1G49650, AT4G34310, AT5G03560, AT1G64380, CRF6, AT3G61930, AT5G64230, AT1G19480, SWEET9, AT3G19480, PRMT3, DGL, AT3G15180,
AT1G62422, NFU2, CRF1, AT5G13760, AT1G75360, AT1G03140, PLP3a, AT3G28310, AT3G42660, AT5G41760, AT1G65875, AT4G18920, AT3G19508, PDIL1-3, AT1G47860, AT5G01250, AT5G15060, AT3G04890, ATRER1C1, AT5G19800, AT3G58020, FH6, AT5G08650, AT3G53580, GLDP2,
NUP1, AT2G21385, AT1G67590, MIRO2, AT1G63470, AT2G25570, NVL, AT5G22530, AT3G50390, AT3G21000, AT4G39240, UNE18, AT5G19810, ABA1, AT1G67328, ATRPAC42, ALS3, AT2G27290, AT2G25560, AT5G07020, AT5G44565, AT2G21780, SIP1, AIF1, AT3G27416,
AT1G75388, NTT, CER7, CORI3, AT3G03280, AT2G20330, WRKY15, AT4G24760, PHT3;3, LBD37, IPT8, AT5G55600, CSLD4, AT4G29590, AT2G01023, SADHU1-3, AT4G23870, AT3G21352, AT5G28235, AT2G33250, MIR2111b, AT3G04490, AT1G52320, AtCaN2, PUB25,
AT2G02148, AT3G51210, AT2G36210, AT3G50910, OFP15, AT2G23300, AT5G14850, CDKD1;3, ANT1, AT2G40920, OCT4, AT1G32780, VAMP714, GPAT5, AT4G14720, CYCD2;1, AT1G69350, AT1G23390, AT2G41400, AT1G78020, AT1G22550, CNGC18, AT3G41768, ABCB9, AT1G70620,
AT3G15260, AT5G07090, AT1G76210, AT1G01810, FEZ, CIL, AT5G67010, AT5G13890, PSAF, SUVR4, AT1G03830, AT1G65760, AT2G19310, AT4G28230, AGL93, BAG3, AT2G45620, AT2G36480, RAD51C, PRA1.H, AT2G18910, IAA7, GPT1, AT1G56220, CYP86A8,
AT1G74370, AT1G30780, NUDX26, CNX3, AT4G14900, 5PTASE13, MIR169b, HLS1, PERK9, AT2G32600, AT5G08200, AT5G08420, AT1G25472, IAA20, TIP3;1, AT1G25510, AT3G49370, AT1G52140, CYP706A7, AT1G68238, MIR777, AT4G14730, AT5G03460, HB34, ATE1,
AT1G75760, QC, AT2G18400, SQE3, LCR85, NET3A, GAMT2, AT3G62360, ATBRXL2, AT4G28025, AT3G09690, AT2G20230, AT5G38460, AT3G11420, CBL10, PLC8, AT5G42320, AT3G06130, AT1G73750, BOP2, NAC089, AT5G26730, STT3A, TIC110, RBL10,
ABCG22, AT4G20420, HTA7, AT5G51910, AT4G01590, AT1G15900, AT3G28330, AT2G15440, AT1G02810, CLL2, AT2G15420, OFP6, ROP1, AT2G46900, AT1G24480, AT2G40765, AT1G20500, AT5G10410, AT1G47470, AT1G67035, HB25, ETFBETA, JAZ6, AT3G02760, NDL2,
AT5G50450, ATL2, AT4G29780, AT4G36210, AT4G16630, AT1G30730, AT5G08500, AT5G09976, AT2G04150, MDAR6, AFP2, CYP89A7, GATL7, AT5G49920, DRNL, AT4G10750, AT1G20990, AT1G21525, AT1G13610, AT2G35859, AT1G08390, AT3G26147, NF-YA6, IPT3, HMGS,
AT2G01210, ORA47, AT2G42350, AT4G39790, AT2G43110, AT1G55240, AT5G39535, AT1G08210, PSBO2, AT2G06040, MES5, AT1G21500, GH9C2, GP ALPHA 1, AT3G47030, CYP709B2, MTR4, WRKY14, AT4G39700, AT4G15730, MCM5, SAG21, GL3, MAA3, AT3G03440,
UGT78D1, GATA12, AT2G47690, AT1G74940, AT4G13550, AT3G53940, AT4G01865, GAUT11, AT4G12000, DI21, AT1G15920, GIP1, AT2G17630, TT7, AT4G03820, AT5G08240, AT1G10300, LTP5, AT4G01650, CAT7, PEX5, ATPMEPCRC, MED9, AT1G28020, AT1G61260,
ASA1, RAPTOR1, AT4G03150, GH9B5, AT5G25265, AT4G20830, SIRB, BAP1, AT5G58575, TIM17-1, AT2G12646, AT5G52380, NFD6, GALS1, AT5G35100, JRG21, AT4G17420, AT4G27240, MAX2, AT1G71480, MLO13, AT1G01910, AT4G04925, AT2G35658, UMAMIT10,
AT2G05632, AT2G20060, AT2G39020, WOX13, AT5G46080, AT5G25240, AT5G19120, SAR1, AT5G65250, AT5G18790, EMB2766, AT3G47550, AT1G65032, AT3G11964, ECA2, AT3G07570, IQD27, EDD1, STE1, AT4G09630, AT2G19120, AT4G31010, MEE32, PDE334, FAC1,
JLO, PSBP-1, AT2G24810, AT5G13720, AT4G33060, AT5G03837, MRH2, UBC9, AT5G65220, AT3G09735, PAA2, AUG4, AT1G47280, SRC2, AT1G06002, AT5G41612, BIG, UGT89B1, AT1G73810, AT1G71530, AT1G56190, BEH3, AT4G19940, RLP51, AT5G27410,
CRK19, AT3G33575, AT5G04440, AT1G23170, XTH24, ESK1, LCD, AT1G54930, AT3G28900, AT4G31890, AT3G44950, AT2G26840, AT3G06210, OBP4, AT5G11416, AT2G36220, AT1G53635, RUP2, EIL3, BIM1, AT4G36750, AT3G43540, SULTR3;1, AT5G48530, AT1G33330,
AT1G75050, RAP2.1, RGA1, CIA2, ARR4, LUL1, MIR864, VLN4, AT3G01085, AT2G23070, AT2G12462, PMD2, AT1G22570, AT5G41710, AT2G36950, AT1G79915, STN8, AT4G25585, FBA4, AT1G29952, PME2, AT4G17310, ENODL7, AT5G04810, PLDGAMMA2,
RGL2, TOM22-I, AT5G54100, AT2G14550, AT5G53270, BCAT-2, AT3G11180, AT5G11850, UGT73B3, AT1G49640, AT5G16070, QUA1, AT1G77131, AT3G22070, AT2G36470, DUR3, AT1G22680, CYP89A3, TMAC2, AT4G24970, TIP4;1, AT1G33090, AT2G40400, AT3G26750, AT5G18180,
AT2G35450, AT3G13740, AT4G05400, AT3G09930, CYP81F4, PIN4, SKIP6, AT5G56140, BGLU16, PPD1, AT2G01610, RGL3, AT5G63640, AT2G43460, AT1G11740, AT4G27810, AT5G31821, AT4G28260, MYBC1, AT4G23103, ARK3, RABA2D, AT4G14240, BZIP25, SPX3,
AT3G62570, AT4G32780, AT2G30560, GATA19, MAP70-2, AT2G31585, Cand6, AT4G33440, AT3G08960, AT3G57380, AT3G47830, AT1G80610, CAT5, AT3G01730, AGD6, BAP2, KNAT4, IAA13, NDL1, AT5G16730, TAR1, AT4G22030, APT5, AT4G39404, Hop3,
IAA19, CRK18, EDA16, AT4G36420, AT1G70000, AT5G55050, CIPK22, AT4G37895, AT2G28780, AT5G54661, AT3G22100, AGO2, AT2G24580, AT4G28080, NAC102, AT1G62840, AT3G58110, AT3G05470, AT5G52530, CAK1AT, AT4G01400, ABF3, AT4G33160, LARP1b, AT1G19370,
AT4G30730, ILP1, ERF71, AT5G23170, RHA3B, AT2G18820, GL22, AT3G26770, AT4G14920, TBL37, AT4G32460, AT3G29644, AT3G11960, AT1G04425, WRKY23, AT3G63390, AT1G47530, AT1G16270, AT1G19740, AT1G08280, TLP-3, AT5G38550, ALE1, IQD23, HXK3,
AT2G34360, AT5G66580, DUF7, DAG2, PYRB, FTRA1, GAE1, KT5, AT1G62790, UBA1A, AT5G03360, AT5G07670, AT5G14900, COBL8, PSAD-2, AT1G75810, AT1G54680, GDU1, AT3G44400, XSP1, AT1G64450, AT4G09160, AT3G13160, IAA12, AT4G00893,
AT3G49060, AT5G06380, AT3G50250, CAMBP25, G1, AT3G22910, emb2726, UBP2, AT3G03000, CCD8, TT4, CYP78A6, AT1G30880, AT1G73480, AT2G47530, HSK, RH8, AT2G41410, AT4G19830, AT1G13360, AT4G09830, ADC2, HWI1, AT5G61560, EXO84B,
AT2G42020, CRF2, AT1G70220, AT2G44195, TRFL2, HP6, SPP, LSH6, AT3G10300, AT5G41400, AT5G33230, AT1G33360, PMH1, AT5G64541, AT5G58400, AT3G48240, AT5G57510, AT5G47660, PUP1, AT4G21580, AT3G23245, AT3G61180, AT3G30380, AT1G02350, IPT9,
MAMI, AT5G49700, AT4G28100, CAT6, AT4G16563, AT5G12010, AT1G76600, LSF1, AT4G07670, AT4G25770, AT3G25240, AT5G45740, HSD5, AT2G24560, UP6, FIP2, EIF4B2, NATA1, NEF1, AT1G67865, RP1, AT1G14430, AT4G39880, LSH2, RABA1g,
ARA12, NRT1:2, AT5G16890, AT1G69910, AT1G36060, DG1, AHL22, AT5G52020, AT1G55950, AT4G34950, PLA-I{gamma}1, AT1G68580, AT4G36560, AT3G62140, AT1G12810, AT3G57210, AT4G23610, CXE20, AT2G25625, AT5G01170, AT5G42140, AT2G34740, AT2G43120, MC9, AT5G27860,
AT3G29260, SYP73, CLE14, ECP63, GATL5, AT1G23590, AT3G54940, AT2G16510, GPAT6, AT3G15920, AT5G08090, AT5G66720, SETH6, AT2G45720, AT5G28141, UBC10, AT4G19820, AT2G07704, AT1G17640, AT3G09000, CUL4, iqd17, GIL1, AT4G38825, AT1G04560,
AT3G06770, AT3G13140, AT5G52050, AT2G18900, RABA5d, AT1G10390, AT1G12000, AT5G54240, CYP97B3, AT1G52330, PSBY, AT3G41761, AT3G52960, AT3G44800, AT2G22400, RS31a, TLP11, OPT5, AT5G07960, AT1G51650, AT1G05770, EXPA13, TLP9, HSF3, EDL1,
PTAC13, ATGSTF13, AT5G46430, CRD1, AT4G23500, NRPD2B, AT2G47970, AT5G66940, AT1G72290, PRA1.B1, AT1G22030, AT3G02220, PAP9, AT3G63210, AT3G27420, SBP1, AT5G02530, AT5G01710, AT1G03280, HVA22C, AT3G60200, RALFL34, ABCG31, AT3G14060, IPT6,
AT1G75000, LTA2, GSL05, AT1G01500, LCBK2, ARIA, AT5G03350, AT5G37795, AT5G65340, AT2G48100, DOF2, AT3G01450, AT2G44530, ROH1, AT2G15630, NUDT21, LTI65, AMT1;1, ATZW10, AT1G72855, PLAT1, AT5G16350, AT4G01200, AT5G66260, AT3G44140,
DGK1, AT4G37510, IPT1, AT2G26450, AT4G07693, AT4G30350, AT1G14230, ALB3, AT5G27920, AT2G44940, AT3G56140, HYR1, NST-K1, AT4G11211, LAX1, PIL5, HMT-1, AT5G07140, BGLU47, AT2G05040, PRF5, AT3G06570, AT5G24460, AT3G19500, LRL1,
ADT2, EIF4B1, AT5G10700, AT4G11320, RLP34, ERF14, RALF23, AT3G25577, AT1G14730, PES2, AT5G41800, AT3G58760, EMB3135, AT2G32380, AT3G52105, HB28, RIBA2, AT1G53620, RSW10, PATL2, AT5G20870, ABCB12, AT1G34640, AT5G38980, UMAMIT1,
OSM34, AGP15, AT3G15800, AT1G06380, PHOS34, DEL3, AT1G55030, AT2G24420, AT2G18740, AT5G11230, AT2G17860, AT1G17680, AT1G63040, PEP, AT5G04390, AT2G22600, AT2G07806, CP1, AT5G44450, AT2G34820, AT1G04420, AT2G36485, AT2G44120, AT1G11265, ELF7,
AT2G29970, AT5G58410, AT2G28450, PDLP7, AT5G07572, AT5G44320, AT4G26310, TRM11, AT3G30743, APE1, AT3G18800, AT4G36550, MAPKKK20, HB24, AT5G65370, AT4G28020, AT5G51930, DIC2, BRH1, AT2G27260, AT2G25130, AT2G20620, AT1G36150, AT2G05920, NRB4,
PREP2, U11/U12-31K, RABA4B, AT3G03680, GH9B1, AT4G20760, AT3G60897, AT1G70581, AT4G21903, AT2G46995, ERF13, GEK1, AT3G17670, AT4G16980, ELC, AT3G24506, RAB28, AT4G02820, CYP77A4, AGP20, 5PTase14, AT2G31410, AT5G19290, AT1G72030, TGA1,
AT2G43480, RBL1, EMB2654, CLT1, CLV1, AT1G73620, SPL2, LON1, AT4G28564, AT4G15820, PPOX, CAF1, AT5G02850, LOX5, BGLU46, ARA4, AT1G02110, TCP14, AT3G59940, AT1G17970, AT2G17850, AT2G32415, MIF2, TOM3, UCC3,
AT3G29300, AT1G36070, AT1G71980, XGD1, STP11, AT1G16650, AT5G58520, UBP23, AT3G16300, GLYI7, AT3G16650, AT3G06310, INT2, AT1G09010, OWL1, EC1.5, AT1G02620, GCH, AT2G41225, AT5G03060, AT4G23330, SSP4, UGT73C7, AT1G11940, AT2G14878,
IPT4, CYP707A4, AT2G18620, AT5G56980, AT5G61750, AT3G41979, AT5G45200, GRP2B, AT1G27880, AT4G00890, AT3G15250, AT4G30320, AT1G06880, AT1G35890, AN3, AT5G53895, LUL4, KRP6, PUX5, AT5G26180, AT1G24350, SEC5A, AT1G21580, BSK9, AT5G11840,
AT3G25030, AT5G66590, AT1G09190, ACD1, AT2G38090, AT2G34585, GSTU12, AT1G78910, AT5G19950, AT4G38710, AT2G41178, AT1G43900, NCED5, KUF1, AT2G31990, AT5G66270, GGPS6, AT5G55855, AT1G19020, XBAT33, AT5G61710, ERF3, SUS2, AT4G17810, RS2Z32,
PIP5K2, AT1G05310, AT3G03990, AT3G19010, AT4G30370, AT5G12340, UGT74D1, IBH1, AT5G43950, SDR5, AT5G22850, AAP3, AT1G11230, AT1G15930, AVA-P4, AT2G41750, AT2G29670, RBP47C, AT1G79420, PAL1, CYP81F2, JAZ12, AT2G15880, AT3G62620, LBD20,
MPK6, AT1G15730, AT1G32650, AT1G55205, AT4G34975, AT2G44060, EDA12, AT1G79020, AT5G25020, AT2G15695, PBD2, PRA1.F4, AT3G57220, bHLH093, MSL5, AT1G32760, WRKY28, AT5G67411, AT1G53760, AT1G32920, Tic22-IV, COX10, AT3G55760, COAD, PAD3,
AT1G77200, COL5, CSP3, AT1G70150, AT4G22240, AT1G23300, ABAP1, AT3G13840, AT1G63550, AT1G27050, HB23, AT3G54200, MYB12, AT3G03180, TOM20-2, THM1, AT5G08780, AT1G12180, AT4G03565, AP1, AT1G73710, EM1, AT3G19620, AT3G01705, AT1G34200,
AT1G78210, CIPK5, AT1G76878, AT2G40240, BKI1, PME1, AT3G21215, AT2G29590, AT2G16200, AT2G44410, AT4G15120, PGM, AT5G11310, SAC3C, ALB4, IM, EIF3B-2, AT3G14670, AT3G54750, AT3G13175, LAX3, AT2G13110, RPN1A, ALDH2C4, TIFY8,
AT3G25590, AT2G07020, AT1G29290, FD1, AT1G20550, AT1G67570, CBSX4, AT3G07340, LFR, AT1G03730, NRAMP1, AT3G21290, BSL1, AT4G36988, HHP3, PRMT6, AT4G19190, AT4G30150, MYB73, AT2G01275, OMR1, TIC, AT1G06980, AIR12, AT1G10850,
AT5G50410, HK5, CRK38, AT1G66130, AT5G03345, AT4G35320, GTL1, AT5G50860, PK3, XCT, NPX1, NADP-ME4, PUP15, BBX21, TLP2, AT2G21180, AT5G50150, AT2G37400, DBR1, AT1G05577, PEX7, APS3, AT1G71370, AT5G44417, MSH1,
AT2G18630, AT4G27020, AT3G31422, AT4G35655, AT5G18525, SPL, AT5G51770, RKL1, AT4G26480, RBL12, CYP81D11, AT3G44240, AT3G01750, AT3G19035, DRS1, APC6, CLE17, NIG, AT1G44780, AT4G33985, SOB3, AT1G10310, AT1G74410, COPT3, YUC1,
OS9, AT3G51120, AT3G58660, THE1, AT5G01320, HON5, TCP3, NTRC, AT1G63240, AT4G38640, AT3G09620, PP2A-2, 4CL1, NCED9, PAP2, AT5G63620, AT5G55070, PEN2, AT1G32420, AT1G70420, AT5G19172, AT2G45590, AT3G11470, NSL1, PLL1,
AT4G31170, AT1G19010, AT3G55960, CR88, AT3G15115, AT2G45600, AT5G61495, AT2G03850, AT2G33550, AT5G61490, PUMP1, EXPA7, AT4G29905, LSU1, AT2G37220, AT1G78110, NCED4, HVA22J, ARR3, ORA59, AT4G14230, AT5G61865, AT3G26990, AT3G10470, AT3G17830,
AT5G46910, AT3G25210, LUP2, AT1G52600, SK6, QRT1, AT1G61730, AT2G27830, TED4, AT1G20910, AT5G38520, EXO70H4, AT2G31080, AT1G56145, AT1G04930, AT1G64430, AT2G34355, TPS11, AT4G32920, ROPGEF1, RDH2, AT4G27250, AT1G03940, AT5G26840, AT5G39020,
AT5G25450, AT1G03990, AT4G39470, PNC1, WRKY61, WIH1, PRA1.E, AT3G47380, ARF16, AT2G24320, AT3G63380, CSN6A, AT1G29951, AT1G19460, AT4G28811, ABCB28, MTO2, TAA1, AT4G16500, AT5G58990, PP2CA, DEG1, EIF4G, AT3G19120, HOS3-1,
CXE13, AT4G02360, AT1G44191, PCFS4, AT5G59050, AT3G09630, AT1G14890, AT2G33006, AT5G62930, AGT2, AT5G21960, AT1G29980, TEL1, AT1G26090, AT5G42765, SCPL34, AT1G05805, NAC077, AT2G45920, AT2G27505, AT5G62650, AT3G16350
